PMC5364060-NIHMS808256-supplement-supp table1.xlsx-ES Pathway Up - Genes-Unfolded Protein Response
Homo sapiens, Enrichr library Rummagene signatures

Study: PMC5364060
Set type: gene sets mined from supplementary tables of open-access papers
Resource: https://rummagene.com/

Labelled up (49):
- DCP1A (decapping mRNA 1A)
- EXOSC10 (exosome component 10)
- LSM1 (LSM1 homolog, mRNA degradation associated)
- PARN (poly(A)-specific ribonuclease)
- DNAJB9 (DnaJ heat shock protein family (Hsp40) member B9)
- ARFGAP1 (ARF GTPase activating protein 1)
- SDAD1 (SDA1 domain containing 1)
- FUS (FUS DNA/RNA binding protein)
- ERN1 (endoplasmic reticulum to nucleus signaling 1)
- EXOSC9 (exosome component 9)
- CNOT4 (CCR4-NOT transcription complex subunit 4)
- PREB (prolactin regulatory element binding)
- SEC31A (SEC31 homolog A, COPII component)
- BANF1 (barrier to autointegration nuclear assembly factor 1)
- EIF4A1 (eukaryotic translation initiation factor 4A1)
- ATP6V0D1 (ATPase H+ transporting V0 subunit d1)
- EXOSC5 (exosome component 5)
- EXOSC4 (exosome component 4)
- TUBB2A (tubulin beta 2A class IIa)
- ATF3 (activating transcription factor 3)
- NOLC1 (nucleolar and coiled-body phosphoprotein 1)
- SLC30A5 (solute carrier family 30 member 5)
- EDC4 (enhancer of mRNA decapping 4)
- EIF4G1 (eukaryotic translation initiation factor 4 gamma 1)
- EIF4A2 (eukaryotic translation initiation factor 4A2)
- PDIA5 (protein disulfide isomerase family A member 5)
- IARS1 (isoleucyl-tRNA synthetase 1)
- WIPI1 (WD repeat domain, phosphoinositide interacting 1)
- CNOT6 (CCR4-NOT transcription complex subunit 6)
- GOSR2 (golgi SNAP receptor complex member 2)
- DCTN1 (dynactin subunit 1)
- EIF4E (eukaryotic translation initiation factor 4E)
- CEBPB (CCAAT enhancer binding protein beta)
- H2AX (H2A.X variant histone)
- CCL2 (C-C motif chemokine ligand 2)
- EIF2AK3 (eukaryotic translation initiation factor 2 alpha kinase 3)
- RPS14 (ribosomal protein S14)
- TATDN2 (TatD DNase domain containing 2)
- NFYA (nuclear transcription factor Y subunit alpha)
- WFS1 (wolframin ER transmembrane glycoprotein)
- EXOSC1 (exosome component 1)
- HSPA5 (heat shock protein family A (Hsp70) member 5)
- EIF2S1 (eukaryotic translation initiation factor 2 subunit alpha)
- BAG3 (BAG cochaperone 3)
- SHC1 (SHC adaptor protein 1)
- MTHFD2 (methylenetetrahydrofolate dehydrogenase (NADP+ dependent) 2, methenyltetrahydrofolate cyclohydrolase)
- EXOSC2 (exosome component 2)
- EDEM1 (ER degradation enhancing alpha-mannosidase like protein 1)
- SPCS3 (signal peptidase complex subunit 3)
